negative regulation of Ras protein signal transduction (GO:0046580)
Homo sapiens, miEAA, GO Annotations indirect mature

microRNAs (372):
hsa-let-7b-5p, hsa-miR-1-3p, hsa-miR-101-3p, hsa-miR-106a-5p, hsa-miR-106b-5p, hsa-miR-1180-5p, hsa-miR-1199-5p, hsa-miR-122-5p, hsa-miR-1229-5p, hsa-miR-1233-5p, hsa-miR-1236-3p, hsa-miR-124-3p, hsa-miR-1249-5p, hsa-miR-1260b, hsa-miR-1273h-5p, hsa-miR-128-3p, hsa-miR-129-1-3p, hsa-miR-129-2-3p, hsa-miR-129-5p, hsa-miR-1293, hsa-miR-130b-5p, hsa-miR-132-3p, hsa-miR-1321, hsa-miR-1323, hsa-miR-137-3p,
hsa-miR-139-5p, hsa-miR-141-3p, hsa-miR-142-5p, hsa-miR-144-3p, hsa-miR-145-5p, hsa-miR-148a-3p, hsa-miR-149-3p, hsa-miR-150-5p, hsa-miR-152-5p, hsa-miR-153-5p, hsa-miR-15b-5p, hsa-miR-16-5p, hsa-miR-17-5p, hsa-miR-181a-5p, hsa-miR-182-3p, hsa-miR-185-3p, hsa-miR-185-5p, hsa-miR-18a-3p, hsa-miR-1908-5p, hsa-miR-190a-5p, hsa-miR-190b-5p, hsa-miR-1914-3p, hsa-miR-192-3p, hsa-miR-192-5p, hsa-miR-193a-3p,
hsa-miR-193b-3p, hsa-miR-194-5p, hsa-miR-195-3p, hsa-miR-196a-3p, hsa-miR-197-5p, hsa-miR-1976, hsa-miR-199a-5p, hsa-miR-200a-3p, hsa-miR-206, hsa-miR-208a-5p, hsa-miR-208b-5p, hsa-miR-21-5p, hsa-miR-2114-3p, hsa-miR-2116-3p, hsa-miR-2116-5p, hsa-miR-215-5p, hsa-miR-218-2-3p, hsa-miR-218-5p, hsa-miR-22-5p, hsa-miR-221-3p, hsa-miR-223-5p, hsa-miR-2276-5p, hsa-miR-2355-5p, hsa-miR-23a-3p, hsa-miR-23a-5p,
hsa-miR-23b-5p, hsa-miR-24-2-5p, hsa-miR-25-5p, hsa-miR-26b-5p, hsa-miR-27a-3p, hsa-miR-29b-3p, hsa-miR-30b-3p, hsa-miR-31-5p, hsa-miR-3132, hsa-miR-3144-5p, hsa-miR-3151-5p, hsa-miR-3156-3p, hsa-miR-3162-3p, hsa-miR-3173-3p, hsa-miR-3180-5p, hsa-miR-3184-5p, hsa-miR-3189-5p, hsa-miR-3191-3p, hsa-miR-3194-3p, hsa-miR-32-5p, hsa-miR-320a-3p, hsa-miR-324-3p, hsa-miR-326, hsa-miR-330-5p, hsa-miR-335-5p,
hsa-miR-338-3p, hsa-miR-338-5p, hsa-miR-342-5p, hsa-miR-34a-5p, hsa-miR-3529-5p, hsa-miR-3615, hsa-miR-3619-3p, hsa-miR-3619-5p, hsa-miR-363-5p, hsa-miR-3646, hsa-miR-3650, hsa-miR-3661, hsa-miR-3665, hsa-miR-3679-3p, hsa-miR-3680-3p, hsa-miR-3689a-3p, hsa-miR-3689b-3p, hsa-miR-3689c, hsa-miR-3690, hsa-miR-370-3p, hsa-miR-375-3p, hsa-miR-378a-3p, hsa-miR-378b, hsa-miR-378c, hsa-miR-378d,
hsa-miR-378e, hsa-miR-378f, hsa-miR-378h, hsa-miR-378i, hsa-miR-379-5p, hsa-miR-3907, hsa-miR-3921, hsa-miR-3926, hsa-miR-411-5p, hsa-miR-422a, hsa-miR-423-5p, hsa-miR-4257, hsa-miR-4259, hsa-miR-4265, hsa-miR-4267, hsa-miR-4273, hsa-miR-4275, hsa-miR-4279, hsa-miR-4287, hsa-miR-4296, hsa-miR-4300, hsa-miR-4301, hsa-miR-4302, hsa-miR-4303, hsa-miR-432-5p,
hsa-miR-4322, hsa-miR-4325, hsa-miR-4425, hsa-miR-4426, hsa-miR-4428, hsa-miR-4434, hsa-miR-4446-5p, hsa-miR-4447, hsa-miR-4455, hsa-miR-4472, hsa-miR-4477b, hsa-miR-4480, hsa-miR-4483, hsa-miR-4489, hsa-miR-450b-3p, hsa-miR-450b-5p, hsa-miR-4510, hsa-miR-4516, hsa-miR-4524b-3p, hsa-miR-4647, hsa-miR-4651, hsa-miR-4652-3p, hsa-miR-4652-5p, hsa-miR-4653-5p, hsa-miR-4662b,
hsa-miR-4664-5p, hsa-miR-4665-3p, hsa-miR-4667-5p, hsa-miR-4670-3p, hsa-miR-4672, hsa-miR-4677-5p, hsa-miR-4685-3p, hsa-miR-4691-5p, hsa-miR-4697-3p, hsa-miR-4699-5p, hsa-miR-4700-5p, hsa-miR-4713-5p, hsa-miR-4714-3p, hsa-miR-4716-3p, hsa-miR-4728-5p, hsa-miR-4736, hsa-miR-4739, hsa-miR-4743-3p, hsa-miR-4753-3p, hsa-miR-4756-5p, hsa-miR-4764-5p, hsa-miR-4768-5p, hsa-miR-4775, hsa-miR-4776-3p, hsa-miR-4779,
hsa-miR-4780, hsa-miR-4789-5p, hsa-miR-4790-3p, hsa-miR-483-3p, hsa-miR-484, hsa-miR-487a-3p, hsa-miR-491-5p, hsa-miR-5003-3p, hsa-miR-5009-5p, hsa-miR-500a-3p, hsa-miR-505-3p, hsa-miR-505-5p, hsa-miR-507, hsa-miR-5089-5p, hsa-miR-5093, hsa-miR-510-3p, hsa-miR-5187-5p, hsa-miR-5194, hsa-miR-520a-5p, hsa-miR-525-5p, hsa-miR-526b-5p, hsa-miR-532-3p, hsa-miR-541-3p, hsa-miR-548a-3p, hsa-miR-548ae-3p,
hsa-miR-548aj-3p, hsa-miR-548aq-3p, hsa-miR-548ar-3p, hsa-miR-548av-3p, hsa-miR-548az-3p, hsa-miR-548e-3p, hsa-miR-548f-3p, hsa-miR-548o-3p, hsa-miR-548s, hsa-miR-548v, hsa-miR-548x-3p, hsa-miR-557, hsa-miR-5586-3p, hsa-miR-5591-5p, hsa-miR-5680, hsa-miR-5691, hsa-miR-5699-5p, hsa-miR-5703, hsa-miR-574-5p, hsa-miR-584-5p, hsa-miR-590-3p, hsa-miR-590-5p, hsa-miR-597-3p, hsa-miR-6077, hsa-miR-608,
hsa-miR-6085, hsa-miR-6090, hsa-miR-610, hsa-miR-6127, hsa-miR-6129, hsa-miR-613, hsa-miR-6130, hsa-miR-6133, hsa-miR-615-3p, hsa-miR-619-3p, hsa-miR-623, hsa-miR-625-5p, hsa-miR-627-3p, hsa-miR-629-5p, hsa-miR-631, hsa-miR-637, hsa-miR-642b-5p, hsa-miR-6505-5p, hsa-miR-6512-5p, hsa-miR-6513-5p, hsa-miR-654-5p, hsa-miR-658, hsa-miR-663a, hsa-miR-664b-5p, hsa-miR-6715a-3p,
hsa-miR-6715b-3p, hsa-miR-6726-5p, hsa-miR-6728-5p, hsa-miR-6732-5p, hsa-miR-6733-3p, hsa-miR-6734-5p, hsa-miR-6736-3p, hsa-miR-6737-5p, hsa-miR-6738-5p, hsa-miR-6739-3p, hsa-miR-6742-5p, hsa-miR-6745, hsa-miR-6746-5p, hsa-miR-6747-5p, hsa-miR-6748-5p, hsa-miR-6749-3p, hsa-miR-6751-3p, hsa-miR-6752-5p, hsa-miR-6756-5p, hsa-miR-6757-3p, hsa-miR-6758-3p, hsa-miR-6759-5p, hsa-miR-6760-5p, hsa-miR-6766-5p, hsa-miR-6768-5p,
hsa-miR-6769a-5p, hsa-miR-6769b-5p, hsa-miR-6770-5p, hsa-miR-6778-5p, hsa-miR-6779-5p, hsa-miR-6780a-5p, hsa-miR-6780b-3p, hsa-miR-6782-5p, hsa-miR-6785-5p, hsa-miR-6787-5p, hsa-miR-6792-3p, hsa-miR-6793-5p, hsa-miR-6794-5p, hsa-miR-6795-3p, hsa-miR-6796-3p, hsa-miR-6796-5p, hsa-miR-6797-5p, hsa-miR-6799-5p, hsa-miR-6805-3p, hsa-miR-6809-3p, hsa-miR-6810-5p, hsa-miR-6812-5p, hsa-miR-6813-5p, hsa-miR-6814-5p, hsa-miR-6816-3p,
hsa-miR-6819-5p, hsa-miR-6823-3p, hsa-miR-6826-3p, hsa-miR-6827-5p, hsa-miR-6832-3p, hsa-miR-6833-3p, hsa-miR-6839-3p, hsa-miR-6842-5p, hsa-miR-6844, hsa-miR-6847-5p, hsa-miR-6858-5p, hsa-miR-6867-5p, hsa-miR-6873-3p, hsa-miR-6881-5p, hsa-miR-6883-5p, hsa-miR-6887-3p, hsa-miR-6891-5p, hsa-miR-6892-3p, hsa-miR-6893-3p, hsa-miR-7106-5p, hsa-miR-7110-3p, hsa-miR-7110-5p, hsa-miR-7114-3p, hsa-miR-7150, hsa-miR-7155-5p,
hsa-miR-7156-5p, hsa-miR-758-5p, hsa-miR-761, hsa-miR-765, hsa-miR-767-5p, hsa-miR-769-3p, hsa-miR-7848-3p, hsa-miR-7977, hsa-miR-8058, hsa-miR-8065, hsa-miR-8068, hsa-miR-8089, hsa-miR-891b, hsa-miR-920, hsa-miR-92a-2-5p, hsa-miR-92a-3p, hsa-miR-92b-3p, hsa-miR-93-5p, hsa-miR-944, hsa-miR-9500, hsa-miR-98-5p, hsa-miR-99b-5p
